# positive regulation of translation (GO:0045727)

Organism: Caenorhabditis elegans
Source: WormEnrichr library GO Biological Process 2018
Set type: genes annotated to a Gene Ontology biological process

Genes (14):
- C48B6.2 (U3 small nucleolar ribonucleoprotein imp3)
- cri-3 (Conserved regulator of innate immunity protein 3)
- daz-1 (DAZ protein 1)
- fib-1 (rRNA 2'-O-methyltransferase fibrillarin)
- ife-2 (Eukaryotic translation initiation factor 4E-2)
- let-363 (Target of rapamycin homolog)
- pha-4 (Defective pharyngeal development protein 4)
- rpb-4 (RNA polymerase Rpb4/RPC9 core domain-containing protein)
- rpb-7 (DNA-directed RNA polymerase II subunit RPB7)
- rps-9 (Small ribosomal subunit protein uS4)
- ruvb-1 (RuvB-like 1)
- smg-4 (UPF3 domain-containing protein)
- unc-62 (Homeobox protein unc-62)
- xrn-2 (5'-3' exoribonuclease 2 homolog)
